Organism: Homo sapiens
Source: Enrichr
Each entry lists genes read from a pathway figure of a published paper.

## PMC3705993 F1
Genes: HBM, LRP6, LRP5, LRP4, DKK1, SFRP1

## PMC5969912 F3
Genes: LATS2, USP28, CASP2, RAC1, MDM2

## PMC4725591 F2
Genes: BMPR2, SMAD5, SMAD4, SMAD1, SMAD7, SMAD6

## PMC4725600 F1
Genes: MYC, MRE11, MDM4, RAD50, MDM2

## PMC4726471 F2
Genes: LATS2, LATS1, TAFAZZIN, MST1, SAV1, MDM2

## PMC4726671 F1
Genes: OCLN, NPC1L1, CD81, APOE, EGFR, LDLR, CLDN1

## PMC4726830 F3
Genes: SRC, MELK, MLST8, PTEN, GRB2, RICTOR, MTOR

## PMC4613493 F1
Genes: IDH1, TALDO1, ME1, PGD, TKT

## PMC4727530 F1
Genes: HRK, BIK, BAD, BAX, BMF, BID

## PMC4727530 F2
Genes: BAD, BRAF, KRAS, MTOR, EGFR

## PMC4728196 F1
Genes: BAD, PTEN, TSC2, PDK1, MTOR, MDM2

## PMC4729166 F1
Genes: MYD88, TRAF6, LBP, HMGB1, CD14

## PMC4729952 F3
Genes: DBP, ABCD3, ACOX2, ACOX1, LBP, PTH2, ABCD1

## PMC4730127 F3
Genes: ZEB1, JAG1, ZEB2, MAML3, MAML2, CDH1, BMI1

## PMC4730344 F4
Genes: RAD51, CAV1, AKT1, ATM, BRCA1, PRKDC, BRCA2, EGFR

## PMC4731262 F1
Genes: GSK3B, APC, LRP6, LRP5, DAAM1, CDC42

## PMC4731283 F1
Genes: RNF43, BCL9, ZNRF3, APC, AXIN2, SOST, DKK1

## PMC4731439 F1
Genes: LEF1, EDARADD, CYLD, FURIN, TRAF6, TRAF3, TAB2, EDAR

## PMC4217731 F7
Genes: G6PC1, CPT1B, CPT1A, PPARA, COX4I1, PPARGC1A

## PMC3543749 F2
Genes: TERT, POT1A, TPP1, NOP10, POT1, NHP2

## PMC2758293 F2
Genes: CRB3, SRC, GSK3B, FER, PATJ, CDH2, ILK

## PMC7576031 F2
Genes: CXCL8, EGF, PTPRD, STAT3, CD44

## PMC4735514 F2
Genes: CBS, BHMT, CTH, MTHFR, PEMT

## PMC6523301 F1
Genes: ATG3, ATG10, ATG7, ATG14, ATG5, ATG13, ATG12

## PMC4736761 F3
Genes: NOTCH1, SOX2, MET, NANOG, BMI1, PROM1, EGFR, CD44

## PMC4737002 F1
Genes: SMAD3, AR, SMAD2, STAT3, CCL5, PTEN, NANOG, KLF4

## PMC4738049 F2
Genes: IL21, IL21R, JAK3, TYK2, IFNAR2, RAG2, JAK2

## PMC4740345 F3
Genes: YY1, IRS1, MLST8, RICTOR, PDK1, MTOR

## PMC5640638 F1
Genes: SCD, ALAD, POR, UROD, UROS, PPOX

## PMC3737294 F1
Genes: GLUD1, GOT2, GOT1, MAL, ME1, CIT

## PMC4742115 F5
Genes: TGM2, SI, EFNB1, APOE, TCF21, CLEC2D, PDGFB, SFRP1

## PMC4742202 F5
Genes: PIK3CA, CBFB, ERBB2, TP53, MMUT, GATA3, MUC4

## PMC4504424 F2
Genes: IL17A, IL4, IL6, CCL5, FGF2, S100A9, VEGFA

## PMC4744516 F1
Genes: BST2, MAVS, IFITM3, IFITM1, IRF3, TRIM25, ISG15

## PMC4744706 F2
Genes: GSK3B, TSC2, ULK1, TSC1, ATG14

## PMC7472700 F1
Genes: IK, TBK1, TRAF6, IRF3, IRF9, CGAS, RELB, IFNAR2

## PMC3931066 F7
Genes: PCNA, TOPBP1, XPA, XPC, ATR, ATRIP

## PMC4747886 F4
Genes: SMAD3, SMAD2, SMAD4, STAT3, CDK4, MDM2

## PMC4748038 F2
Genes: GADD45A, CASP4, XIAP, BCL2, NOD1, BAX, BNIP3, CASP3

## PMC4749494 F5
Genes: MMP7, SMAD4, TIMP4, TIMP1, TGFBR1


Collection: PFOCR Pathways 2023
